GO term: ligand-modulated transcription factor activity
Species: Rattus norvegicus
Database: Gene Ontology annotations
Description: A DNA-binding transcription factor activity regulated by binding to a ligand and that modulates the transcription of specific genes and gene sets. Examples include the lac and trp repressors in E.coli and steroid hormone receptors.
Identifier: GO:0098531
Synonyms: direct ligand regulated sequence-specific DNA binding transcription factor activity; transcription factor activity, direct ligand regulated sequence-specific DNA binding
Parent terms: is a DNA-binding transcription factor activity
Child terms with annotated genes: nuclear receptor activity (57)
Aspect: molecular function
Evidence codes: ISO sequence orthology

Genes annotated directly (3):
- Bach1 (BACH transcriptional regulator 1): enables, ISO
- Rora (RAR-related orphan receptor A): enables, ISO
- Rorc (RAR-related orphan receptor C): enables, ISO

Further genes annotated to more specific terms (55):
Abhd2 Ahr Ahrr Ar Arnt Esr1 Esr2 Esrra Esrrb Esrrg Gper1 Hnf4a Nkx3-1 Nr1d1 Nr1d2 Nr1h2 Nr1h3 Nr1h4 Nr1h5 Nr1i2 Nr1i3 Nr2c1 Nr2c2 Nr2e3 Nr2f1
Nr2f2 Nr2f6 Nr3c1 Nr3c2 Nr4a1 Nr4a2 Nr4a3 Nr5a1 Nr5a2 Nr6a1 Olr59 Paqr8 Pde3a Pgr Pou5f1 Ppara Ppard Pparg Rara Rarb Rarg Rorb Rxra Rxrb Rxrg
Srebf1 Stat3 Thra Thrb Vdr
